GO term: dopamine catabolic process
Species: Homo sapiens
Database: Gene Ontology annotations
Description: The chemical reactions and pathways resulting in the breakdown of dopamine, a catecholamine neurotransmitter and a metabolic precursor of noradrenaline and adrenaline.
Identifier: GO:0042420
Synonyms: dopamine breakdown; dopamine catabolism; dopamine degradation
Parent terms: is a dopamine metabolic process; is a catecholamine catabolic process
Aspect: biological process
Evidence codes: IBA biological aspect of ancestor; IDA direct assay; IEA electronic annotation; IMP mutant phenotype; TAS traceable author statement

Genes annotated directly (8):
- MAOA (monoamine oxidase A): involved in, TAS (occurs in cytosol) PMID:24252804; IEA
- COMT (catechol-O-methyltransferase): involved in, TAS; IEA
- DBH (dopamine beta-hydroxylase): involved in, IDA PMID:3443096; IDA PMID:7961964; IBA
- SULT1A1 (sulfotransferase family 1A member 1): involved in, IDA PMID:8093002
- MAOB (monoamine oxidase B): involved in, TAS (occurs in cytosol) PMID:24252804; IEA
- LRTOMT (leucine rich transmembrane and O-methyltransferase domain containing): involved in, TAS; IEA
- ALDH2 (aldehyde dehydrogenase 2 family member): involved in, IDA PMID:16956664
- SULT1A3 (sulfotransferase family 1A member 3): involved in, IMP PMID:14622112; IDA PMID:23207770; IDA PMID:8093002
